Relations of Homo sapiens HNRNPM in curated interaction databases, through Pathway Commons (part 1 of 2)

HNRNPM interacts with AAR2 (BioGRID) [PMID 28515276]; ABCF1 (BioGRID) [PMID 22863883]; ABL1 (IntAct/BioGRID) [PMID 25852190]; ACE2 (BioGRID) [PMID 36057605]; ACTA1 (BioGRID) [PMID 35831314]; ACTC1 (BioGRID) [PMID 30890647]; ADAR (BioGRID) [PMID 22939629, 32433965]; ADARB1 (BioGRID) [PMID 32433965]; AGR2 (BioGRID) [PMID 30575818]; AHCY (IntAct) [PMID 28877994]; AHNAK (BioGRID) [PMID 35831314]; AICDA (BioGRID) [PMID 23277564, 34983926]; AIMP2 (BioGRID) [PMID 35546148]; AKAP9 (IntAct/BioGRID) [PMID 25416956, 31515488]; ALYREF (BioGRID) [PMID 22939629]; AMBRA1 (BioGRID) [PMID 30166453]; ANAPC10 (HPRD) [PMID 15456888]; ANGPTL5 (IntAct/BioGRID) [PMID 30021884]; ANLN (BioGRID) [PMID 31586073]; APC (BioGRID) [PMID 20936779]; API5 (BioGRID) [PMID 27684187]; AR (BioGRID) [PMID 32814769, 35785414]; ARF6 (IntAct) [PMID 17353931]; ARFGEF1 (BioGRID) [PMID 35831314]; ARHGAP24 (BioGRID) [PMID 36168627].
HNRNPM interacts with ARIH2 (BioGRID) [PMID 31253590]; ARL4D (BioGRID) [PMID 35844135]; ARL6IP4 (IntAct/BioGRID) [PMID 30021884]; ARRB1 (IntAct/BioGRID) [PMID 17620599]; ARRB2 (IntAct/BioGRID) [PMID 17620599]; ATF1 (BioGRID) [PMID 29884807, 35271311, 35831314]; ATG13 (BioGRID) [PMID 35271311]; ATP1A1 (BioGRID) [PMID 35681168]; ATXN3 (BioGRID) [PMID 30455355]; AURKB (BioGRID) [PMID 31586073]; B9D2 (IntAct/BioGRID) [PMID 26638075]; BAG1 (BioGRID) [PMID 34428256]; BAG2 (IntAct) [PMID 18457437]; BAG5 (BioGRID) [PMID 32850835]; BAP1 (BioGRID) [PMID 35446349]; BIRC3 (BioGRID) [PMID 30948266]; BMI1 (IntAct) [PMID 34316702]; BMP4 (BioGRID) [PMID 27684187]; BRCA1 (BioGRID) [PMID 26831064]; BRD7 (BioGRID) [PMID 30940648]; BTF3 (BioGRID) [PMID 33644029]; BTRC (BioGRID) [PMID 36199071]; CACYBP (BioGRID) [PMID 35831314]; CALD1 (BioGRID) [PMID 35831314]; CAND1 (IntAct/BioGRID) [PMID 21145461, 35831314].
HNRNPM interacts with CAPZA1 (BioGRID) [PMID 35831314]; CAPZB (BioGRID) [PMID 35271311]; CBFB (BioGRID) [PMID 31253590]; CCNF (BioGRID) [PMID 33729478, 36114006]; CCT5 (BioGRID) [PMID 35831314]; CD81 (BioGRID) [PMID 23463506]; CDC37 (IntAct/BioGRID) [PMID 16611982, 25036637]; CDC5L (IntAct/BioGRID) [PMID 20467437]; CDK2 (BioGRID) [PMID 21319273]; CDK5RAP2 (IntAct) [PMID 35709258]; CDK9 (BioGRID) [PMID 26209609]; CEACAM5 (HPRD) [PMID 11406629]; CELF1 (BioGRID) [PMID 29395067]; CEP250 (BioGRID) [PMID 23443559]; CEP63 (IntAct) [PMID 35709258]; CFTR (IntAct/BioGRID) [PMID 26618866, 29924966, 36012204]; CHD3 (BioGRID) [PMID 28977666]; CHD4 (BioGRID) [PMID 28977666]; CHMP4B (BioGRID) [PMID 31586073]; CHMP4C (BioGRID) [PMID 31586073]; CIC (BioGRID) [PMID 29844126]; CIT (BioGRID) [PMID 31586073]; CLK2 (IntAct/BioGRID) [PMID 23602568]; CLTC (BioGRID) [PMID 35831314]; CMTR1 (BioGRID) [PMID 30320910].
HNRNPM interacts with COL4A4 (IntAct/BioGRID) [PMID 30021884]; COPB2 (BioGRID) [PMID 35271311]; COPS5 (IntAct/BioGRID) [PMID 21145461]; CPSF6 (BioGRID) [PMID 35271311]; CRBN (BioGRID) [PMID 26990986]; CRNKL1 (BioGRID) [PMID 35831314]; CRY2 (BioGRID) [PMID 25756610]; CSNK1A1 (BioGRID) [PMID 27684187]; CTBP1 (IntAct) [PMID 31041561]; CTCF (IntAct/BioGRID) [PMID 30459231, 34591612]; CTDSPL2 (BioGRID) [PMID 26674342]; CTNNB1 (BioGRID) [PMID 16230076, 27684187]; CTNNBL1 (BioGRID) [PMID 35831314]; CTTN (IntAct) [PMID 28877994]; CUL1 (IntAct/BioGRID) [PMID 21145461]; CUL2 (IntAct/BioGRID) [PMID 21145461]; CUL3 (IntAct/BioGRID) [PMID 21145461, 35563538, 35831314]; CUL4A (BioGRID) [PMID 32235678]; CWC15 (BioGRID) [PMID 35831314]; CYLC2 (IntAct/BioGRID) [PMID 30021884]; CYLD (BioGRID) [PMID 27591049]; DARS1 (BioGRID) [PMID 35831314]; DCPS (BioGRID) [PMID 29478914]; DDA1 (BioGRID) [PMID 37689310]; DDRGK1 (BioGRID) [PMID 32160526, 32807901].
HNRNPM interacts with DDX1 (BioGRID) [PMID 22863883, 22939629, 35831314]; DDX17 (BioGRID) [PMID 35831314]; DDX21 (BioGRID) [PMID 35271311]; DDX39B (BioGRID) [PMID 32989256, 35831314, 35973989]; DDX3X (BioGRID) [PMID 34445801, 35831314]; DDX41 (IntAct) [PMID 25920683]; DDX5 (BioGRID) [PMID 22939629, 35831314]; DDX6 (IntAct) [PMID 26184334]; DGKZ (IntAct/BioGRID) [PMID 30021884]; DHODH (BioGRID) [PMID 22939629]; DHX15 (BioGRID) [PMID 35831314]; DHX9 (BioGRID) [PMID 22863883, 35271311]; DICER1 (IntAct) [PMID 21858095]; DNAJB7 (BioGRID) [PMID 33957083]; DNAJC1 (BioGRID) [PMID 33957083]; DNAJC2 (BioGRID) [PMID 33957083]; DNAJC25 (BioGRID) [PMID 33957083]; DNAJC8 (IntAct/BioGRID) [PMID 30021884]; DOT1L (BioGRID) [PMID 20431927, 35850772]; DTX2 (BioGRID) [PMID 35198878]; DUX4 (IntAct/BioGRID) [PMID 26816005]; DYRK2 (IntAct) [PMID 32707033]; ECPAS (BioGRID) [PMID 20682791]; ECT2 (BioGRID) [PMID 31586073]; EEA1 (IntAct/BioGRID) [PMID 30021884].
HNRNPM interacts with EED (BioGRID) [PMID 24457600]; EEF1A1 (BioGRID) [PMID 35831314]; EEF2 (BioGRID) [PMID 35831314]; EFTUD2 (BioGRID) [PMID 22939629, 28515276]; EIF2B2 (BioGRID) [PMID 22863883]; EIF2B3 (BioGRID) [PMID 22863883]; EIF3H (BioGRID) [PMID 32269044]; EIF4A3 (IntAct/BioGRID) [PMID 23084401]; ELAVL1 (BioGRID) [PMID 29395067]; EMC9 (BioGRID) [PMID 35271311]; EMSY (BioGRID) [PMID 26841866]; ENO1 (BioGRID) [PMID 22658674]; EP300 (BioGRID) [PMID 33742100]; EPRS1 (BioGRID) [PMID 35831314]; ERG (BioGRID) [PMID 21575865]; ERICH3 (IntAct/BioGRID) [PMID 30021884]; ERLIN2 (IntAct/BioGRID) [PMID 22119785]; ESR1 (IntAct/BioGRID) [PMID 21182205]; EVI5 (IntAct/BioGRID) [PMID 30021884]; EWSR1 (BioGRID) [PMID 29884807, 35831314]; EZH2 (BioGRID) [PMID 36517590]; FAF1 (BioGRID) [PMID 28443643]; FANCD2 (BioGRID) [PMID 31180492]; FBP1 (BioGRID) [PMID 32041737]; FBXO6 (BioGRID) [PMID 22268729].
HNRNPM interacts with FBXO7 (BioGRID) [PMID 27503909]; FBXW7 (BioGRID) [PMID 33658012]; FDFT1 (IntAct/BioGRID) [PMID 30021884]; FKBP4 (BioGRID) [PMID 35831314]; FKBP5 (BioGRID) [PMID 35831314]; FLII (BioGRID) [PMID 22863883]; FLNA (BioGRID) [PMID 35831314]; FLNB (BioGRID) [PMID 22939629, 35831314]; FN1 (BioGRID) [PMID 19738201]; FOXC1 (BioGRID) [PMID 34551306]; FSBP (IntAct/BioGRID) [PMID 30021884]; FURIN (IntAct/BioGRID) [PMID 30021884]; FUS (IntAct/BioGRID) [PMID 27460707, 29884807, 35271311, 35831314]; FXR1 (IntAct/BioGRID) [PMID 21653829]; FXR2 (IntAct/BioGRID) [PMID 21653829]; FZR1 (BioGRID) [PMID 33306668]; GABARAP (IntAct) [PMID 20562859]; GABARAPL1 (IntAct) [PMID 20562859]; GABARAPL2 (IntAct) [PMID 20562859]; GAN (BioGRID) [PMID 26460568]; GARS1 (BioGRID) [PMID 35831314]; GART (BioGRID) [PMID 35831314]; GATA4 (BioGRID) [PMID 35182466]; GLDC (BioGRID) [PMID 34244482]; GMCL2 (IntAct/BioGRID) [PMID 25416956].
HNRNPM interacts with GMPS (BioGRID) [PMID 35831314]; GRB7 (BioGRID) [PMID 32360748]; GRIA4 (BioGRID) [PMID 20131911]; GRWD1 (BioGRID) [PMID 29991511]; GSK3A (IntAct/BioGRID) [PMID 30824926]; GSK3B (IntAct/BioGRID) [PMID 30711629, 30824926]; GSTK1 (IntAct/BioGRID) [PMID 17353931]; GSTM3 (BioGRID) [PMID 35831314]; GTF2I (BioGRID) [PMID 35831314]; GTF3C1 (BioGRID) [PMID 22939629]; H4C1 (BioGRID) [PMID 30804502]; H4C11 (BioGRID) [PMID 30804502]; H4C12 (BioGRID) [PMID 30804502]; H4C13 (BioGRID) [PMID 30804502]; H4C14 (BioGRID) [PMID 30804502]; H4C15 (BioGRID) [PMID 30804502]; H4C16 (BioGRID) [PMID 30804502]; H4C2 (BioGRID) [PMID 30804502]; H4C3 (BioGRID) [PMID 30804502]; H4C4 (BioGRID) [PMID 30804502]; H4C5 (BioGRID) [PMID 30804502]; H4C6 (BioGRID) [PMID 30804502]; H4C8 (BioGRID) [PMID 30804502]; H4C9 (BioGRID) [PMID 30804502]; HAUS1 (BioGRID) [PMID 23443559].
HNRNPM interacts with HCFC1 (BioGRID) [PMID 35831314]; HDAC1 (IntAct/BioGRID) [PMID 31980649]; HDAC6 (BioGRID) [PMID 35676659]; HEXIM1 (BioGRID) [PMID 29845934]; HGS (IntAct/BioGRID) [PMID 32296183]; HIF1A (BioGRID) [PMID 27320910]; HLA-B (IntAct) [PMID 17353931]; HNRNPA0 (BioGRID) [PMID 22939629]; HNRNPA1 (IntAct/BioGRID) [PMID 17643375, 22446626, 22939629, 25324306, 26496610, 34079125 and 1 more]; HNRNPA2B1 (IntAct/BioGRID) [PMID 30021884, 35271311, 35831314]; HNRNPA3 (BioGRID) [PMID 35831314]; HNRNPC (BioGRID) [PMID 22939629, 35831314]; HNRNPD (BioGRID) [PMID 26318153, 35271311]; HNRNPDL (BioGRID) [PMID 22939629, 35831314]; HNRNPF (IntAct/BioGRID) [PMID 22939629, 25416956, 32296183]; HNRNPH1 (IntAct/BioGRID) [PMID 17643375, 32296183, 35271311, 35831314]; HNRNPH2 (IntAct/BioGRID) [PMID 26496610]; HNRNPK (BioGRID) [PMID 22939629]; HNRNPL (BioGRID) [PMID 22939629]; HNRNPR (BioGRID) [PMID 22939629]; HNRNPU (BioGRID) [PMID 35831314]; HNRNPUL1 (BioGRID) [PMID 35831314]; HSPA1A (BioGRID) [PMID 32687490]; HSPA1B (BioGRID) [PMID 32687490]; HSPA7 (BioGRID) [PMID 32687490].
HNRNPM interacts with HSPA8 (BioGRID) [PMID 27684187]; HSPA9 (BioGRID) [PMID 35831314]; HTT (IntAct/BioGRID) [PMID 25959826]; IARS1 (BioGRID) [PMID 35831314]; IFI16 (BioGRID) [PMID 31665637]; IGF2BP3 (BioGRID) [PMID 22863883, 35031058]; IGSF8 (BioGRID) [PMID 23463506]; IKBKE (IntAct) [PMID 17353931]; IKZF1 (BioGRID) [PMID 35583604]; IKZF3 (BioGRID) [PMID 35583604]; IL17B (BioGRID) [PMID 33961781]; ILF2 (BioGRID) [PMID 35831314]; ILF3 (BioGRID) [PMID 35831314]; ILK (IntAct/BioGRID) [PMID 25852190]; ISG15 (BioGRID) [PMID 33024031]; ITFG1 (BioGRID) [PMID 25437307]; ITGA4 (BioGRID) [PMID 22623428]; IVNS1ABP (BioGRID) [PMID 23825951]; JUN (IntAct/BioGRID/HPRD) [PMID 11823437, 25609649]; KCTD9 (BioGRID) [PMID 36055981]; KIF14 (BioGRID) [PMID 31586073]; KIF20A (BioGRID) [PMID 31586073]; KIF23 (BioGRID) [PMID 31586073]; KRT16 (BioGRID) [PMID 22939629]; KRT17 (BioGRID) [PMID 29859926].
HNRNPM interacts with LARP1 (BioGRID) [PMID 35831314]; LARP7 (BioGRID) [PMID 29845934]; LENG8 (IntAct/BioGRID) [PMID 32296183]; LGALS9 (BioGRID) [PMID 31995728]; LINC00624 (BioGRID) [PMID 36252997]; LMBR1L (BioGRID) [PMID 31073040]; LMNA (BioGRID) [PMID 22939629, 25948554, 35831314]; LMNB1 (BioGRID) [PMID 22939629]; LMO1 (IntAct/BioGRID) [PMID 32296183]; LMO2 (IntAct/BioGRID) [PMID 21516116, 21988832, 25416956, 32296183]; LMO3 (IntAct/BioGRID/HPRD) [PMID 16189514]; LOXL2 (BioGRID) [PMID 31409639]; LRRC59 (BioGRID) [PMID 26344197, 32788342]; LRWD1 (BioGRID) [PMID 31160578]; LUC7L2 (BioGRID) [PMID 34907164]; LYST (BioGRID/HPRD) [PMID 11984006]; MAGEA3 (BioGRID) [PMID 31267705]; MAGEA6 (IntAct/BioGRID) [PMID 32296183]; MAGEB2 (IntAct) [PMID 17353931]; MAGOH (IntAct/BioGRID) [PMID 23084401]; MALAT1 (BioGRID) [PMID 28973437]; MAP1LC3A (IntAct/BioGRID) [PMID 20562859, 22963397]; MAP1LC3B (IntAct) [PMID 20562859]; MAP3K1 (IntAct) [PMID 14743216]; MAP3K14 (IntAct/BioGRID) [PMID 14743216, 31980649].
HNRNPM interacts with MAP7D3 (IntAct/BioGRID) [PMID 30021884]; MAPT (IntAct) [PMID 26269332, 35063084]; MARCKS (BioGRID) [PMID 35831314]; MAST1 (IntAct/BioGRID) [PMID 30021884]; MAST3 (IntAct/BioGRID) [PMID 25852190]; MAT2A (BioGRID) [PMID 35831314]; MATR3 (IntAct/BioGRID) [PMID 26496610, 29511296, 29884807]; MAU2 (BioGRID) [PMID 31010829]; MBD2 (BioGRID) [PMID 35158098]; MBD3 (BioGRID) [PMID 22939629]; MCM2 (BioGRID) [PMID 25963833]; MDM2 (BioGRID) [PMID 24147044]; MED12 (BioGRID) [PMID 27684187]; MED19 (IntAct) [PMID 15175163]; MED26 (IntAct) [PMID 15175163]; MED29 (IntAct) [PMID 15175163]; MEN1 (BioGRID) [PMID 35850772]; MEPCE (BioGRID) [PMID 29845934]; METTL14 (IntAct/BioGRID) [PMID 29507755]; METTL3 (IntAct/BioGRID) [PMID 29507755]; MIR1-1 (BioGRID) [PMID 28431233]; MIR1-2 (BioGRID) [PMID 28431233]; MIR106A (BioGRID) [PMID 28431233]; MIR106B (BioGRID) [PMID 28431233]; MIR107 (BioGRID) [PMID 28431233].
HNRNPM interacts with MIR10B (BioGRID) [PMID 28431233]; MIR122 (BioGRID) [PMID 28431233]; MIR128-1 (BioGRID) [PMID 28431233]; MIR128-2 (BioGRID) [PMID 28431233]; MIR138-1 (BioGRID) [PMID 28431233]; MIR138-2 (BioGRID) [PMID 28431233]; MIR140 (BioGRID) [PMID 28431233]; MIR141 (BioGRID) [PMID 28431233]; MIR143 (BioGRID) [PMID 28431233]; MIR145 (BioGRID) [PMID 28431233]; MIR155 (BioGRID) [PMID 28431233]; MIR15A (BioGRID) [PMID 28431233]; MIR15B (BioGRID) [PMID 28431233]; MIR16-1 (BioGRID) [PMID 28431233]; MIR16-2 (BioGRID) [PMID 28431233]; MIR17 (BioGRID) [PMID 28431233]; MIR18A (BioGRID) [PMID 28431233]; MIR18B (BioGRID) [PMID 28431233]; MIR199A1 (BioGRID) [PMID 28431233]; MIR199A2 (BioGRID) [PMID 28431233]; MIR19A (BioGRID) [PMID 28431233]; MIR19B1 (BioGRID) [PMID 28431233]; MIR19B2 (BioGRID) [PMID 28431233]; MIR200A (BioGRID) [PMID 28431233]; MIR200B (BioGRID) [PMID 28431233].
HNRNPM interacts with MIR200C (BioGRID) [PMID 28431233]; MIR205 (BioGRID) [PMID 28431233]; MIR206 (BioGRID) [PMID 28431233]; MIR20A (BioGRID) [PMID 28431233]; MIR20B (BioGRID) [PMID 28431233]; MIR21 (BioGRID) [PMID 28431233]; MIR214 (BioGRID) [PMID 28431233]; MIR221 (BioGRID) [PMID 28431233]; MIR222 (BioGRID) [PMID 28431233]; MIR25 (BioGRID) [PMID 28431233]; MIR29A (BioGRID) [PMID 28431233]; MIR29B1 (BioGRID) [PMID 28431233]; MIR29B2 (BioGRID) [PMID 28431233]; MIR29C (BioGRID) [PMID 28431233]; MIR31 (BioGRID) [PMID 28431233]; MIR34A (BioGRID) [PMID 28431233]; MIR34B (BioGRID) [PMID 28431233]; MIR34C (BioGRID) [PMID 28431233]; MIR363 (BioGRID) [PMID 28431233]; MIR429 (BioGRID) [PMID 28431233]; MIR451A (BioGRID) [PMID 28431233]; MIR7-2 (BioGRID) [PMID 28431233]; MIR7-3 (BioGRID) [PMID 28431233]; MIR9-1 (BioGRID) [PMID 28431233]; MIR9-2 (BioGRID) [PMID 28431233].
HNRNPM interacts with MIR9-3 (BioGRID) [PMID 28431233]; MIR92A1 (BioGRID) [PMID 28431233]; MIR92A2 (BioGRID) [PMID 28431233]; MIR93 (BioGRID) [PMID 28431233]; MIR98 (BioGRID) [PMID 28431233]; MIRLET7A1 (BioGRID) [PMID 28431233]; MIRLET7A2 (BioGRID) [PMID 28431233]; MIRLET7A3 (BioGRID) [PMID 28431233]; MIRLET7B (BioGRID) [PMID 28431233]; MIRLET7C (BioGRID) [PMID 28431233]; MIRLET7D (BioGRID) [PMID 28431233]; MIRLET7E (BioGRID) [PMID 28431233]; MIRLET7F1 (BioGRID) [PMID 28431233]; MIRLET7F2 (BioGRID) [PMID 28431233]; MIRLET7G (BioGRID) [PMID 28431233]; MIRLET7I (BioGRID) [PMID 28431233]; MKRN1 (BioGRID) [PMID 31640799]; MORF4L1 (BioGRID) [PMID 17573780]; MORF4L2 (BioGRID) [PMID 17573780]; MOV10 (BioGRID) [PMID 22658674]; MRE11 (BioGRID) [PMID 22863883]; MRGBP (BioGRID) [PMID 17573780]; MRM3 (IntAct/BioGRID) [PMID 30021884]; MRPL23 (BioGRID) [PMID 22939629]; MRPL37 (BioGRID) [PMID 22939629].
HNRNPM interacts with MRPL55 (BioGRID) [PMID 22939629]; MRPS28 (BioGRID) [PMID 22939629]; MRPS9 (BioGRID) [PMID 22939629]; MSN (BioGRID) [PMID 35831314]; MTA2 (BioGRID) [PMID 22939629]; MTDH (IntAct/BioGRID) [PMID 34591612]; MTF1 (BioGRID) [PMID 28416769]; MYC (BioGRID) [PMID 29467282, 30415952, 35013218, 36424410]; MYCN (BioGRID) [PMID 35013218]; MYEF2 (IntAct/BioGRID) [PMID 26496610]; MYH10 (BioGRID) [PMID 22939629]; N4BP2L2 (IntAct/BioGRID) [PMID 30021884]; NAA40 (BioGRID) [PMID 33916271]; NAPA (IntAct) [PMID 28877994]; NAPG (IntAct) [PMID 28877994]; NCAPH (BioGRID) [PMID 35271311]; NCBP1 (IntAct) [PMID 32960270]; NCBP3 (IntAct) [PMID 32960270]; NDN (BioGRID) [PMID 32529326]; NEDD4 (IntAct/BioGRID) [PMID 30021884]; NEK4 (IntAct/BioGRID) [PMID 25798074]; NF2 (IntAct/BioGRID) [PMID 30021884]; NFKB1 (IntAct) [PMID 25609649]; NFKB2 (IntAct) [PMID 14743216]; NFKBIB (IntAct) [PMID 14743216].
HNRNPM interacts with NFX1 (BioGRID) [PMID 17267499, 31059266]; NGB (BioGRID) [PMID 31405213]; NLRP7 (BioGRID) [PMID 33838681]; NMT1 (BioGRID) [PMID 22863883]; NOL10 (IntAct/BioGRID) [PMID 30021884]; NONO (BioGRID) [PMID 22939629]; NOP56 (BioGRID) [PMID 12777385]; NPM1 (BioGRID) [PMID 20431927, 35831314]; NPM3 (BioGRID) [PMID 33961781]; NR2C2 (BioGRID) [PMID 30463901]; NR4A1 (BioGRID) [PMID 33087562]; NR5A1 (IntAct) [PMID 24635384]; NTRK1 (BioGRID) [PMID 25921289]; NUDC (BioGRID) [PMID 35831314]; NUDCD2 (BioGRID) [PMID 32665550]; NUP35 (BioGRID) [PMID 32344865]; NUPR1 (BioGRID) [PMID 32780723]; NXF1 (BioGRID) [PMID 22658674]; OGT (BioGRID) [PMID 32994395]; ORC1 (BioGRID) [PMID 31160578]; OTOL1 (IntAct/BioGRID) [PMID 30021884]; OTUB1 (BioGRID) [PMID 35831314]; OXSM (BioGRID) [PMID 27684187]; PAGE4 (BioGRID) [PMID 32698014]; PAICS (BioGRID) [PMID 35831314].
HNRNPM interacts with PAK2 (BioGRID) [PMID 35831314]; PAN2 (BioGRID) [PMID 23398456]; PCBP1 (BioGRID) [PMID 27684187, 35102251, 35831314]; PCDHA2 (BioGRID) [PMID 22939629]; PDK3 (IntAct/BioGRID) [PMID 30021884]; PDZD8 (BioGRID) [PMID 35271311]; PEBP4 (IntAct/BioGRID) [PMID 30021884]; PEPD (BioGRID) [PMID 35831314]; PHB1 (BioGRID) [PMID 27025967]; PHGDH (IntAct) [PMID 28877994]; PHLDA3 (IntAct/BioGRID) [PMID 17353931]; PIH1D1 (BioGRID) [PMID 28515276]; PINK1 (BioGRID) [PMID 31300519]; PLEC (BioGRID) [PMID 35831314]; PLEKHA4 (BioGRID) [PMID 31091453]; PLEKHA7 (IntAct) [PMID 28877994]; PLRG1 (IntAct/BioGRID) [PMID 20467437]; PML (BioGRID) [PMID 34795231]; POC5 (IntAct) [PMID 35709258]; POU5F1 (BioGRID) [PMID 35158098]; PPA2 (BioGRID) [PMID 35831314]; PPARG (BioGRID) [PMID 30699358]; PPIA (BioGRID) [PMID 25678563]; PPIE (BioGRID) [PMID 27684187]; PPL (IntAct/BioGRID) [PMID 30021884].
HNRNPM interacts with PPP1CA (IntAct/BioGRID) [PMID 25593058, 29669786]; PPP1CC (BioGRID) [PMID 30344098]; PPP1R15A (IntAct) [PMID 29109149]; PPP1R26 (IntAct/BioGRID) [PMID 30021884]; PPT1 (BioGRID) [PMID 26217791]; PRAME (BioGRID) [PMID 22912744]; PRC1 (BioGRID) [PMID 31586073]; PRKACA (BioGRID) [PMID 35831314]; PRKAR1A (BioGRID) [PMID 35831314]; PRKN (BioGRID) [PMID 24244333, 32929329, 35256949, 35509820]; PRKRA (BioGRID) [PMID 33961781]; PRMT1 (BioGRID) [PMID 34728620]; PRPF19 (BioGRID) [PMID 22939629]; PRPF3 (BioGRID) [PMID 22939629]; PRPF40A (BioGRID) [PMID 22939629]; PRPF6 (BioGRID) [PMID 22939629]; PRPF8 (BioGRID) [PMID 22939629, 28515276]; PRRC2A (BIND/IntAct/BioGRID/HPRD) [PMID 14667819]; PSMA4 (BioGRID) [PMID 35831314]; PSMA5 (BioGRID) [PMID 34831298]; PSMB8 (BioGRID) [PMID 22863883]; PSMD11 (BioGRID) [PMID 35831314]; PSMD14 (BioGRID) [PMID 30745168]; PSMD6 (BioGRID) [PMID 35831314]; PSME1 (BioGRID) [PMID 35831314].